Phenotype: normal S-phase DNA damage checkpoint
Species: Schizosaccharomyces pombe
Database: PomBase single-locus phenotype annotations
Description: A cell cycle checkpoint phenotype in which the S-phase DNA damage checkpoint (also known as the intra-S phase DNA damage checkpoint) is normal (i.e. indistinguishable from wild type). The S phase DNA damage checkpoint slows progression through S phase in response to DNA damage. In a mutant, the checkpoint may fail to arrest or delay cell cycle progression under appropriate conditions, or the incidence or duration of arrest or delay may differ from wild type under any specified set of conditions.
Identifier: FYPO:0003530
Synonyms: normal intra-S DNA damage checkpoint; normal mitotic S-phase DNA damage checkpoint; normal S-phase DNA damage checkpoint activation; normal S-phase DNA damage checkpoint during mitotic cell cycle; normal S-phase DNA damage checkpoint during vegetative growth
Parent terms: is a normal mitotic DNA damage checkpoint
Child terms with annotated genes: normal S-phase DNA damage checkpoint during cellular response to hydroxyurea (2); normal S-phase DNA damage checkpoint during cellular response to methyl methanesulfonate (2)

Genes whose perturbation gives this phenotype (19):
- cdc10 (DNA-binding transcription factor, MBF transcription factor complex subunit Cdc10): cdc10-V50 (amino_acid_mutation, Not assayed or wild type, Flow cytometry data) PMID:15297457
- cdc20 (DNA polymerase epsilon catalytic subunit Cdc20): cdc20-D276A,E278A (amino_acid_mutation, Not assayed or wild type, Western blot assay) PMID:34228709
- clr4 (histone lysine H3-K9 methyltransferase (Suv39) Clr4): clr4delta (deletion, Flow cytometry data) PMID:19037101
- mik1 (M phase inhibitor protein kinase Mik1): mik1delta (deletion, Flow cytometry data) PMID:15297457
- mus81 (Holliday junction resolvase subunit Mus81): mus81-T275A (amino_acid_mutation, Not assayed or wild type, Flow cytometry data) PMID:19037101
- rad51 (RecA family recombinase RAD51): rad51delta (deletion, Flow cytometry data) PMID:19037101
- rad52 (DNA recombination mediator Rad52 (previously Rad22)): rad52delta (deletion, Flow cytometry data) PMID:19037101
- rad54 (DNA repair protein): rad54delta (deletion, Flow cytometry data) PMID:19037101
- rad55 (DNA recombination mediator, RecA family ATPase Rad55/Rhp55): rad55delta (deletion, Flow cytometry data) PMID:19037101
- rad57 (DNA recombination mediator, RecA family ATPase Rad57/Rhp57): rad57delta (deletion, Flow cytometry data) PMID:19037101
- set2 (histone lysine H3-K36 methyltransferase Set2): set2delta (deletion, microscopy) PMID:28903048
- srs2 (UvrD subfamily ATP-dependent DNA helicase): srs2delta (deletion, Flow cytometry data) PMID:19037101
- swi1 (replication fork protection complex subunit Swi1): swi1delta (deletion, Flow cytometry data) PMID:19037101
- swi10 (DNA repair endonuclease non-catalytic (ERCC1) subunit Swi10): swi10delta (deletion, Flow cytometry data) PMID:19037101
- swi2 (DNA recombination mediator Swi2): swi2delta (deletion, Flow cytometry data) PMID:19037101
- swi5 (protein Swi5): swi5delta (deletion, Flow cytometry data) PMID:19037101
- swi6 (heterochromatin (HP1) family chromodomain protein Swi6): swi6delta (deletion, Flow cytometry data) PMID:19037101
- tel1 (ATM checkpoint kinase): tel1delta (deletion, Flow cytometry data) PMID:19037101
- wee1 (protein kinase Wee1): wee1-50 (amino_acid_mutation, Not assayed or wild type, Flow cytometry data) PMID:15297457

Further genes annotated to more specific terms (4):
dma1 mrc1 rad17 rqh1
